CDP-diacylglycerol-inositol 3-phosphatidyltransferase activity
Drosophila melanogaster, Gene Ontology annotations

Catalysis of the reaction: myo-inositol + CDP-diacylglycerol = 1-phosphatidyl-1D-myo-inositol + CMP + H+.

Identifier: GO:0003881
Synonyms: phosphatidylinositol synthase activity
Parent terms: is a CDP-alcohol phosphatidyltransferase activity
Aspect: molecular function
Evidence codes: IBA biological aspect of ancestor; IDA direct assay; IEA electronic annotation

Genes annotated directly (1):
- Pis (Phosphatidylinositol synthase): enables, IDA PMID:17151285; IEA; IBA
